Haemophilus influenzae 3655: curated Gene Ontology annotations
Source: UniProt-GOA
Evidence codes: EXP inferred from experiment; IPI physical interaction; ISS sequence or structural similarity

protein binding (molecular function, GO:0005515)
- pe (Surface-adhesin protein E): enables, IPI with UniProtKB:P04004 PMID:26538390

cell outer membrane (cellular component, GO:0009279)
- hpf (Putative metal ABC transporter substrate-binding protein Hpf): located in, EXP PMID:23387957; located in, EXP PMID:23230060

cell surface (cellular component, GO:0009986)
- hpf: located in, EXP PMID:23387957; located in, EXP PMID:23230060

periplasmic space (cellular component, GO:0042597)
- hpf: located in, ISS
